# parathyroid hormone receptor activity

Organism: Danio rerio
Source: Gene Ontology annotations
Aspect: molecular function
Evidence codes: IBA biological aspect of ancestor; IDA direct assay

Combining with parathyroid hormone to initiate a change in cell activity.

Genes annotated directly (2):
- pth2ra (parathyroid hormone 2 receptor a): enables, IDA PMID:10965877
- pth2rb (parathyroid hormone 2 receptor b): enables, IBA

Identifier: GO:0004991
Parent terms: is a G protein-coupled receptor activity
